# clathrin coat disassembly

Organism: Bos taurus
Source: Gene Ontology annotations
Aspect: biological process
Evidence codes: IBA biological aspect of ancestor; IDA direct assay; IEA electronic annotation; IMP mutant phenotype; NAS non-traceable author statement

The disaggregation of a clathrin coat into its constituent components; results in stripping or removing the clathrin coat from clathrin-coated vesicles (CCV) before fusing with their targets. CVVs transport cargo from plasma membrane and trans-Golgi to the endosomal system.

Genes annotated directly (6):
- CLTA (clathrin light chain A): involved in, NAS PMID:15502812; NAS PMID:32907943
- CLTB (clathrin light chain B): involved in, NAS PMID:32907943
- CLTC (clathrin heavy chain): involved in, IDA PMID:11470803; NAS PMID:15502812; IDA PMID:15502813; NAS PMID:32907943; 1 more
- DNAJC6 (DnaJ heat shock protein family (Hsp40) member C6): involved in, IDA PMID:11470803; IMP PMID:12732633; IDA PMID:15502813; IDA PMID:17996706; 2 more
- GAK (cyclin G associated kinase): involved in, IBA; IEA
- HSPA8 (heat shock protein family A (Hsp70) member 8): involved in, IDA PMID:17996706; IDA PMID:8524399; IBA; IEA

Complexes and other annotated entities (2):
- Clathrin, endocytosis-mediating complex, CLTA-CLTB mixed lattice variant: involved in, NAS PMID:32907943
- Clathrin, endocytosis-mediating complex, CLTA variant: involved in, NAS PMID:15502812

Identifier: GO:0072318
Synonyms: clathrin-coat disassembly; clathrin-coat uncoating; clathrin-coated vesicle uncoating
Parent terms: is a vesicle uncoating; part of clathrin-dependent endocytosis
Child terms with annotated genes: synaptic vesicle uncoating (2)
